Transcription factor: NKX6-2 (NK6 homeobox 2)
Species: Homo sapiens
Database: ChEA3 tissue library, heart
Content: genes co-expressed with the factor in samples of this tissue

Co-expressed genes (300):
RPL23AP65, COXFA4L3, UGT2B11, EMG1, HOXB7, RP11-574K11.31, RPL13AP7, ANXA2R, ASRGL1, RP11-434D12.1, FAM161B, KCNE5, SLC5A2, CCDC175, Z97634.3, TMEM184A, NBDY, RP11-515E23.1, RP3-454G6.2, AC241377.1, PCBP2P1, ABCC6P1, CD99P1, FRG1HP, SRARP,
AC005752.10, U47924.6, TEN1-CDK3, ARHGEF38, RAB28P5, CWC15, KCNE3, SLC6A17, RNF2P1, HOATZ, OR7E38P, RHEX, GPN1, STPG2, ZNF385C, TZMP1, APOBEC3A, ZDHHC4, ANKRD18CP, SRP54-AS1, OR7E13P, PRPF18, RP11-177B4.1, OR7E14P, RP11-467J12.4,
ANKRD20A11P, SCAMP1, ATP2C2, AC241585.1, NBEAP1, CFAP92, UCHL3, KCNE2, CALCB, PDXDC1, SLC25A52, RP11-472I20.5, OR7E12P, AC007040.11, AKAP17BP, DNAAF4, MSH5-SAPCD1, SLITRK5, KCNK15, PIGBOS1, OVOL1, RP11-64C12.3, BCORP1, OR7E126P, SIGLEC6,
DDC, DPYS, HNRNPCP2, BRD3OS, AC093642.5, ATP6AP1L, RP1, MISFA, AC000095.12, RP11-6L6.2, SEPTIN7P6, HSD17B6, HNRNPCP3, IL36RN, PPP1R2, RPL23AP51, KIAA0040, RP5-937E21.8, ST13P15, DNAAF1, RP11-464D20.2, ALDH3B2, TAT, SLC25A18, AC016582.2,
PCBP2, GLUD1P2, RP11-506B6.7, C3orf80, TMEM61, XX-FW81066F1.2, MUC22, RPL23AP74, FAM25A, ACSM4, CTD-2285G11.1, RP11-213G2.1, BMS1P21, PLA2G4E, PPP1R2P1, KRT13, LY6D, UGT1A6, RNASE3, SCEL, MT1DP, SAA2-SAA4, PAX9, RNASE4, KRT6C,
HCG22, RNF186, RP11-403I13.4, INHCAP, TRGV2, TMPRSS11BNL, TEX21P, SRD5A2, CALHM6, ERICH6, DEFB109B, OR6U2P, MED4, LRCOL1, ATP6V0D2, F11, STRIP1, SIGLEC22P, HSFY2, SAA4, RP11-84A14.6, TRGV1, SNX18P26, FAM238A, RP11-262H14.11,
PPP1R42, AP005242.1, DRC11L, RP11-131M6.1, SFTA3, RP11-1036E20.7, CCDC179, RP11-407P15.1, C20orf204, CDR1, PFN1P3, AC144568.4, FLVCR2, NR2E3, RP11-343C2.7, FAM3D, ACSM5P1, PARP4P3, RP11-403P17.5, TMEM238L, CTD-2547E10.6, DPPA2P4, PKD1L3, CTC-295J13.3, KRT6A,
RBBP4P2, FAM25BP, HSPD1P6, SLC25A24P1, RP11-1221G12.2, MRPS31P4, CDIPTOSP, C3orf86P, AC004381.8, ZNF705A, C3orf85, SMIM2, CH17-385C13.2, TSGA13, OR2A1, OR5BK1P, ATP13A5, KRT6B, BP-2171C21.2, CYP4F2, MRPL36, HSD17B13, RP11-15B24.3, KRT4, RP11-382B18.5,
AC018735.1, IGKJ2, RP11-475I24.9, RP11-403I13.9, OR52H2P, AC018804.6, MUC5B, RP11-885B4.2, RP3-511B24.5, FAM187B2P, RP11-204M4.2, RP11-69H7.2, SPDYE18, GOLGA8M, DMBT1, RP11-506K19.1, RP11-343C2.9, DEFB109D, RP1-37E16.12, RP11-206L10.8, BMS1P12, AC010731.4, OFD1P6Y, SCGB1A1, CCDC196,
RP11-346J10.2, RP11-23J9.6, SULT1A3, RP11-73B2.6, RP11-211N8.3, RP11-17M15.2, ULK4P2, RP11-108M9.5, AC131097.4, CFAP47, ACOT6, XXBAC-BPG181B23.6, RP4-614O4.11, MEI4, NUP210P3, GDF7, RP3-465N24.5, RP3-369A17.2, PPP1R2P10, PRSS51, TP53TG3, CTD-2313N18.7, OR4N2, GFER, PRYP3,
PDE4DIPP4, RPS21P4, LGALS17A, EEF1DP2, AKR1C8, HMGB1P35, RP11-690I21.3, NUPR2, RAB44, MGAM2, SPTLC1P1, MRPL35P3, GPR79P, FAM91A3P, RP5-1099D15.1, PTP4A1P6, RP11-402G3.5, TEX12, CYP4A26P, TMED6, TRDC, ENO4, EIF2B2, RPL23AP34, PGBD4P3,
PDZK1P1, RCAN3, RP11-795F19.5, ZP3RP, TRIM26BP, SFTA2, AC090958.5, MS4A15, UGT2B10, AGAP13P, OR8T1P, AC005779.2, C4BPA, ENPP7P4, CEP164P1, RP11-605P22.1, GRM5, AGAP10P, ANKRD20A7P, RNASE2, ACMSD, PFN1P4, AC130709.1, LILRA3, SEPTIN14P19
